Organism: Homo sapiens
Source: Human Reference Atlas ASCT+B tables
Organ: spleen
References: https://doi.org/10.1111/imm.12469

Protein markers (14):
Smooth Muscle Actin +/-, CK8/18+, CD90+, CD141+/-, CD105+, CD271-, CXCL13+, Smooth Muscle Actin+, MAd-CAM-1+, CCL21+, CD35-, CD271+/-, RANKL-, Podoplanin-

Cell type: Splenic Stromal Cell (non-FRC/non-FDC), spleen
Located in: Penicillar Arteriole; Splenic Cord; Superficial Zone; Periarteriolar Lymphoid Sheath (PALS)
